Clinical Deterioration
Homo sapiens, Comparative Toxicogenomics Database

Identifier: MESH:D000075902

Marker or mechanism genes (16):
- SATB1 (SATB homeobox 1): PMID 27602772
- CDK6 (cyclin dependent kinase 6): PMID 29464035
- ERBB2 (erb-b2 receptor tyrosine kinase 2): PMID 29044505
- GAPDH (glyceraldehyde-3-phosphate dehydrogenase): PMID 27602772
- LDHA (lactate dehydrogenase A): PMID 29384525
- KDM1A (lysine demethylase 1A): PMID 29438700
- BRAF (B-Raf proto-oncogene, serine/threonine kinase): PMID 29438700
- CCND1 (cyclin D1): PMID 29464035
- ANP32A (acidic nuclear phosphoprotein 32 family member A): PMID 27602772
- TPI1 (triosephosphate isomerase 1): PMID 27602772
- H2BC4 (H2B clustered histone 4): PMID 27602772
- MTOR (mechanistic target of rapamycin kinase): PMID 29384525
- NFE2L2 (NFE2 like bZIP transcription factor 2): PMID 29255069
- NPM1 (nucleophosmin 1): PMID 27602772
- E2F1 (E2F transcription factor 1): PMID 29464002
- SLC19A1 (solute carrier family 19 member 1): PMID 27602772
